# Cul4-RING E3 ubiquitin ligase complex

Organism: Canis lupus familiaris
Source: Gene Ontology annotations
Aspect: cellular component
Evidence codes: IBA biological aspect of ancestor; IEA electronic annotation

A ubiquitin ligase complex in which a cullin from the Cul4 family and a RING domain protein form the catalytic core; substrate specificity is conferred by an adaptor protein.

Genes annotated directly (1):
- TRPC4AP (transient receptor potential cation channel subfamily C member 4 associated protein): is active in, IEA

Genes annotated directly: part of, IBA; IEA (15):
- AMBRA1 (autophagy and beclin 1 regulator 1)
- DCAF10 (DDB1 and CUL4 associated factor 10)
- DCAF11 (DDB1 and CUL4 associated factor 11)
- DCAF12 (DDB1 and CUL4 associated factor 12)
- DCAF15 (DDB1 and CUL4 associated factor 15)
- DCAF16 (DDB1 and CUL4 associated factor 16)
- DCAF17 (DDB1 and CUL4 associated factor 17)
- DCAF4 (DDB1 and CUL4 associated factor 4)
- DCAF5 (DDB1 and CUL4 associated factor 5)
- DCAF6 (DDB1 and CUL4 associated factor 6)
- DCAF8 (DDB1 and CUL4 associated factor 8)
- LOC491793 (DDB1- and CUL4-associated factor 8)
- LOC492114 (DDB1- and CUL4-associated factor 12-like protein 2)
- LOC609540 (DDB1- and CUL4-associated factor 12-like protein 2)
- WDTC1 (WD and tetratricopeptide repeats 1)

Genes annotated directly: part of, IEA (9):
- CUL4A (cullin 4A)
- DCAF1 (DDB1 and CUL4 associated factor 1)
- DCAF13 (DDB1 and CUL4 associated factor 13)
- DCAF7 (DDB1 and CUL4 associated factor 7)
- DDB1 (damage specific DNA binding protein 1)
- DDB2 (damage specific DNA binding protein 2)
- DET1 (DET1 partner of COP1 E3 ubiquitin ligase)
- DTL (denticleless E3 ubiquitin protein ligase homolog)
- FBXW5 (F-box and WD repeat domain containing 5)

Further genes annotated to more specific terms (7):
- A0A8I3PKY7
- CRBN (cereblon)
- CUL4B (cullin 4B)
- ERCC8 (ERCC excision repair 8, CSA ubiquitin ligase complex subunit)
- GLMN (glomulin, FKBP associated protein)
- LOC119868768 (cullin-4B-like)
- LOC119868778 (cullin-4B-like)

Identifier: GO:0080008
Parent terms: is a cullin-RING ubiquitin ligase complex
Child terms with annotated genes: Cul4A-RING E3 ubiquitin ligase complex (10); Cul4B-RING E3 ubiquitin ligase complex (9)
